# WIZ (WIZ zinc finger)

Organism: Homo sapiens
Source: ChEA3 tissue library, innate immunity
Content: genes co-expressed with the factor in samples of this tissue

Co-expressed genes (300):
CHERP, SETD1A, KMT2B, REXO1, ATXN2L, CNOT3, FBXL19, SAMD4B, GSK3A, FBRSL1, MLLT1, U2AF2, PPRC1, DAZAP1, DOT1L, SNAPC4, GATAD2A, CIC, POM121, FAM193A, MGRN1, BRD4, STRN4, FBRS, ERF,
CAPN15, PRRC2A, POM121C, FIZ1, MBD6, SF1, AGAP6, SLC7A1, SF3A2, SF3B4, DVL3, NCOR2, RP11-274B21.2, USP36, ZBTB7A, MLLT6, SRCAP, KHSRP, MAP2K7, NPIPB5, ZNF598, CRAMP1, KMT2D, CSNK1D, CACTIN,
BICRA, UBALD1, SNRNP70, AC009065.1, HIVEP3, ATXN7L2, SCRIB, FGFRL1, PHRF1, SUPT6H, ARHGDIA, BRD1, TAF1C, SETD1B, CCNK, ZNF865, AHDC1, PRR14, FOXP4, MED15, AL589743.1, KDM6B, PPAN-P2RY11, MTATP6P1, MBD1,
SFSWAP, EP400, ZNF777, PABPN1, PRR12, NCDN, RP11-384K6.6, NPIPB3, PRCC, ZNF513, CPSF7, LENG8, MT-CO2, SEMA3F, NBEAL1, CBARP, ISL2, BAG6, CLK2, TBC1D10B, SRM, KCTD13, CDH24, RNF44, PTPN23,
MIDN, RP11-486B10.4, RAVER1, HCFC1, NACC1, ATN1, CICP16, RNPS1, YBX3, DDA1, PRR22, OLIG2, SAMD10, SCAF4, RP11-96J15.1, FOSL1, MAZ, MT-ND4, TRIB1, RP11-274B21.4, DDX39B, CDK16, SCAF1, TJAP1, RP11-259G18.2,
PVRIG2P, BRPF3, CREBBP, FBXO46, CTD-2369P2.12, SBF1, AL365181.1, TRIR, CRTC1, RAD23A, IRF2BP1, MARK3, MT-ND1, TAF4, BAHCC1, WASH7P, ABC13-47488600E17.1, ZMIZ2, REXO4, LRP3, CARM1, RP11-206L10.2, MYC, KDM5C, MPZ,
EIF3J, FAM193B, NOP14, SPEN, SRRT, ADNP2, HNRNPA1P68, ADGRB1, ZC3H4, RP11-1259L22.2, ZNF384, PLAGL2, MTND2P28, PHF12, KLF3P1, RP11-802O23.4, ADGB, PKD1P6, TAOK2, RAB11B, CIZ1, NSMF, RFX1, KIF21B, CRTC2,
AC021876.4, MT-ND2, JARID2, SYVN1, PAK4, AXIN1, ZMIZ1, RP11-291L22.9, AP3D1, UBAP2, ATF4, NPRL3, SMIM43, ARHGAP23, RAB40C, UNK, RBM15B, SPDYE5, SLCO4A1, UBAP2L, MT-ND6, SRF, CDK11B, DLGAP4, MT-ATP6,
ELANE, R3HDM4, HNRNPAB, TMEM158, ZNF202, MEF2D, SRRM2, FASN, SH2B1, MPO, BOP1, CEP170B, KRI1, SP2, HMGA1, HNRNPUL1, NCK2, SUMO2P14, PRTN3, ZNF512B, RNF126, ZBED4, TRIM56, BCORL1, SH3BP2,
RTN4RL2, NTNG2, ATXN2, DTX2P1, PCGF3, HSF1, CTDP1, SF3A1, MEN1, ZNF746, OR7E94P, FOXK2, RPL28, ZFAND3, ARID1A, TGFB1, RP11-1007J8.1, BRD2, LARP1, CILP2, GIGYF1, DHX34, SEC16A, LLNLR-304A6.2, ZNF213,
KRTAP4-16, PLPPR3, PUM3, PBX2, MED12, NTSR1, SENP3, TCERG1, ZNF787, DESI1, FAM157A, SRRM1, KNOP1P4, HGS, DUXAP9, NUMBL, FOSL1P1, GSPT1, UBQLN4, ANO7, SPDYE6, NFIC, ZBTB12BP, RP11-231C14.4, OTUD5,
RTEL1-TNFRSF6B, ILF3, PIM3, AC141586.5, SYF2P2, MT-ND5, BAHD1, TMEM201, SUMO2P17, AC073135.3, GS1-184P14.2, QRICH1, GP6, BMP1, MICALL1, BRPF1, POFUT2, EMD, MTCO1P28, TNRC18, PHLDB1, MAFK, DBF4B, SNRPA, WDR90
